Organism: Homo sapiens
Source: Harmonizome dataset COMPARTMENTS Curated Protein Localization Evidence Scores
Set type: cellular component
Association: protein-cellular component associations by integrating evidence from manual literature curation
Measurement: association by literature curation

Genes (17):
- POLR3F (RNA polymerase III subunit F)
- POLR3GL (RNA polymerase III subunit GL)
- POLR1C (RNA polymerase I and III subunit C)
- POLR3H (RNA polymerase III subunit H)
- POLR3A (RNA polymerase III subunit A)
- POLR3C (RNA polymerase III subunit C)
- POLR3B (RNA polymerase III subunit B)
- POLR3G (RNA polymerase III subunit G)
- POLR3D (RNA polymerase III subunit D)
- POLR3E (RNA polymerase III subunit E)
- POLR1D (RNA polymerase I and III subunit D)
- POLR3K (RNA polymerase III subunit K)
- POLR2E (RNA polymerase II, I and III subunit E)
- POLR2F (RNA polymerase II, I and III subunit F)
- POLR2L (RNA polymerase II, I and III subunit L)
- POLR2H (RNA polymerase II, I and III subunit H)
- POLR2K (RNA polymerase II, I and III subunit K)

Gene set: dna-directed rna polymerase iii complex
RNA polymerase III, one of three nuclear DNA-directed RNA polymerases found in all eukaryotes, is a multisubunit complex; typically it produces 5S rRNA, tRNAs and some of the small nuclear RNAs. Two large subunits comprise the most conserved portion including the catalytic site and share similarity with other eukaryotic and bacterial multisubunit RNA polymerases. The remainder of the complex is composed of smaller subunits (generally ten or more), some of which are also found in RNA polymerase I and others of which are also found in RNA polymerases I and II. Although the core is competent to mediate ribonucleic acid synthesis, it requires additional factors to select the appropriate template. (Gene Ontology, GO_0005666)
